Organism: Mus musculus
Source: miEAA, Published specific tissue precursor

microRNAs (177):
mmu-mir-1264 mmu-mir-6540 mmu-mir-3070-2 mmu-mir-7211 mmu-mir-183 mmu-mir-3475 mmu-mir-124-2 mmu-mir-700 mmu-mir-876 mmu-mir-344d-3 mmu-mir-335 mmu-mir-135a-2 mmu-mir-7063 mmu-mir-3085 mmu-mir-218-2 mmu-mir-188 mmu-mir-204 mmu-mir-153 mmu-mir-218-1 mmu-mir-381 mmu-mir-181a-1 mmu-mir-187 mmu-mir-3104 mmu-mir-6944 mmu-mir-302b
mmu-mir-7675 mmu-mir-3097 mmu-mir-323 mmu-mir-124-3 mmu-mir-341 mmu-mir-135b mmu-mir-7056 mmu-mir-6906 mmu-mir-3059 mmu-mir-7004 mmu-mir-344b mmu-mir-7047 mmu-mir-1969 mmu-mir-9-3 mmu-mir-3070-1 mmu-mir-6953 mmu-mir-7243 mmu-mir-879 mmu-mir-344-2 mmu-mir-7240 mmu-mir-7090 mmu-mir-370 mmu-mir-125b-2 mmu-mir-1197 mmu-mir-7689
mmu-mir-668 mmu-mir-551b mmu-mir-7013 mmu-mir-487b mmu-mir-3099 mmu-mir-346 mmu-mir-667 mmu-mir-379 mmu-mir-6914 mmu-mir-376b mmu-mir-5620 mmu-mir-129-2 mmu-mir-3081 mmu-mir-543 mmu-mir-128-1 mmu-mir-344f mmu-mir-7000 mmu-mir-7052 mmu-mir-6997 mmu-mir-494 mmu-mir-488 mmu-mir-7006 mmu-mir-6896 mmu-mir-679 mmu-mir-448
mmu-mir-1224 mmu-mir-758 mmu-mir-7008 mmu-mir-541 mmu-mir-6977 mmu-mir-8120 mmu-mir-154 mmu-mir-6999 mmu-mir-7093 mmu-mir-495 mmu-mir-598 mmu-mir-344i mmu-mir-544 mmu-mir-6934 mmu-mir-674 mmu-mir-1188 mmu-mir-5617 mmu-mir-382 mmu-mir-7022 mmu-mir-540 mmu-mir-1251 mmu-mir-132 mmu-mir-3093 mmu-mir-1298 mmu-mir-453
mmu-let-7k mmu-mir-6336 mmu-mir-7046 mmu-mir-6902 mmu-mir-582 mmu-mir-6918 mmu-mir-6913 mmu-mir-99b mmu-mir-7055 mmu-mir-383 mmu-mir-670 mmu-mir-7034 mmu-mir-1912 mmu-mir-6940 mmu-mir-328 mmu-mir-7027 mmu-mir-3083 mmu-mir-7066 mmu-mir-6769b mmu-mir-3547 mmu-mir-764 mmu-mir-6987 mmu-mir-6976 mmu-mir-6908 mmu-mir-466g
mmu-mir-673 mmu-mir-7010 mmu-mir-325 mmu-mir-3106 mmu-mir-7224 mmu-mir-3062 mmu-mir-300 mmu-mir-6985 mmu-mir-128-2 mmu-mir-344e mmu-mir-496a mmu-mir-412 mmu-mir-222 mmu-mir-329 mmu-mir-344c mmu-mir-3552 mmu-mir-376c mmu-mir-493 mmu-mir-7016 mmu-mir-411 mmu-mir-6982 mmu-mir-384 mmu-mir-3087 mmu-mir-5129 mmu-mir-7082
mmu-mir-7664 mmu-mir-344d-2 mmu-mir-3094 mmu-mir-1231 mmu-mir-181d mmu-mir-693 mmu-mir-1983 mmu-mir-6995 mmu-mir-669h mmu-mir-212 mmu-mir-665 mmu-mir-7220 mmu-mir-7235 mmu-mir-182 mmu-mir-874 mmu-mir-6948 mmu-mir-92b mmu-mir-369 mmu-mir-344-1 mmu-mir-666 mmu-mir-6931 mmu-mir-219a-2 mmu-mir-708 mmu-mir-181c mmu-mir-3086
mmu-mir-6959 mmu-mir-6971

microRNA set: Brain
